SUMO ligase regulator activity
Schizosaccharomyces pombe, Gene Ontology annotations

Binds to and modulates the activity of a SUMO ligase.

Identifier: GO:0180016
Parent terms: is a ligase regulator activity
Aspect: molecular function
Evidence codes: EXP inferred from experiment

Genes annotated directly (1):
- rad60 (DNA repair protein, SUMO-related Rad60): enables, EXP (has input nse2) PMID:19363481
